RAB1A (Homo sapiens): relations recorded in curated interaction databases

RAB1A interacts with ACBD5 (BioGRID) [PMID 34079125]; ACE (IntAct) [PMID 24502978]; ACE2 (BioGRID) [PMID 36584595]; ACLY (BioGRID) [PMID 35831314]; ACOT7 (IntAct) [PMID 24502978]; ACOT9 (BioGRID) [PMID 31536960]; ACSBG1 (IntAct) [PMID 24502978]; ACTB (IntAct/BioGRID) [PMID 26496610, 31536960]; ADCK1 (IntAct) [PMID 16169070]; ADRM1 (BioGRID) [PMID 35831314]; AGPS (BioGRID) [PMID 31536960]; AGR2 (BioGRID) [PMID 30575818, 31436131]; AHSA1 (IntAct/BioGRID) [PMID 24502978, 26344197]; AIFM1 (BioGRID) [PMID 35831314]; AIMP1 (BioGRID) [PMID 35831314]; AKAP1 (BioGRID) [PMID 34079125]; ANLN (BioGRID) [PMID 31586073]; ANXA2 (BioGRID) [PMID 35831314]; AP1G1 (BioGRID) [PMID 35831314]; ARF1 (BioGRID) [PMID 26344197]; ARF6 (IntAct/BioGRID) [PMID 22939626, 34079125]; ARIH1 (BioGRID) [PMID 27565346]; ARRB1 (IntAct/BioGRID) [PMID 17620599]; ASB5 (BioGRID) [PMID 24337577]; ASB9 (BioGRID) [PMID 24337577].
RAB1A interacts with ATAD2 (IntAct) [PMID 24502978]; ATL3 (IntAct/BioGRID) [PMID 26496610]; ATP1A1 (BioGRID) [PMID 26344197]; ATP1A2 (BioGRID) [PMID 26344197]; ATP1A3 (BioGRID) [PMID 26344197]; ATP1B1 (BioGRID) [PMID 26344197]; ATP1B3 (BioGRID) [PMID 26344197]; ATP4A (BioGRID) [PMID 17255364]; ATP5F1A (BioGRID) [PMID 31536960]; ATP5F1B (BioGRID) [PMID 35831314]; ATP5PD (BioGRID) [PMID 26344197]; ATP6V0A2 (BioGRID) [PMID 35271311]; ATP6V1A (BioGRID) [PMID 22863883]; ATXN7L1 (IntAct/BioGRID) [PMID 24981860]; B3GAT1 (BioGRID) [PMID 34079125]; BAG1 (BioGRID) [PMID 34428256]; BAG3 (BioGRID) [PMID 23824909]; BAG6 (BioGRID) [PMID 30804014]; BAP1 (BioGRID) [PMID 35446349]; BCAP31 (BioGRID) [PMID 26344197]; BCL2L1 (BioGRID) [PMID 27684187]; BIRC3 (BioGRID) [PMID 30948266]; BMI1 (IntAct/BioGRID) [PMID 34316702]; BRAF (BioGRID) [PMID 27684187]; BSG (BioGRID) [PMID 28117675].
RAB1A interacts with C9orf72 (IntAct) [PMID 27334615]; CACYBP (BioGRID) [PMID 35831314]; CALCOCO2 (BioGRID) [PMID 33545068]; CANX (BioGRID) [PMID 26344197]; CAP1 (BioGRID) [PMID 35831314]; CAPNS1 (IntAct/BioGRID/HPRD) [PMID 16169070]; CAPZA1 (BioGRID) [PMID 35831314]; CAPZA2 (IntAct/BioGRID) [PMID 26496610]; CCDC47 (BioGRID) [PMID 26344197]; CCDC8 (BioGRID) [PMID 24711643]; CCT2 (BioGRID) [PMID 35831314]; CD177 (IntAct) [PMID 21193407]; CD247 (IntAct) [PMID 24502978]; CDC34 (BioGRID) [PMID 29564676]; CDC42 (BioGRID) [PMID 26344197, 31871319]; CDC73 (BioGRID) [PMID 27462432]; CDH1 (BioGRID) [PMID 25468996]; CDKN1A (IntAct/BioGRID/HPRD) [PMID 16169070]; CERS3 (BioGRID) [PMID 33961781]; CFLAR (IntAct) [PMID 24502978]; CFTR (IntAct) [PMID 36012204]; CHM (IntAct/BioGRID) [PMID 8294464, 28514442, 33961781]; CHML (IntAct/BioGRID/HPRD) [PMID 8294464, 9730828, 28514442, 33961781]; CIT (BioGRID) [PMID 31586073]; CKAP5 (BioGRID) [PMID 35831314].
RAB1A interacts with CLGN (BioGRID) [PMID 26344197]; CNBP (BioGRID) [PMID 35831314]; COLGALT1 (BioGRID) [PMID 35831314]; COX17 (BioGRID) [PMID 31536960]; CPOX (BioGRID) [PMID 35831314]; CREB1 (IntAct/BioGRID/HPRD) [PMID 16169070]; CSNK1D (BioGRID) [PMID 26195667]; CTBP1 (IntAct) [PMID 31041561]; CUL7 (BioGRID) [PMID 24711643]; CUX1 (BioGRID) [PMID 35271311]; CYB5R1 (BioGRID) [PMID 31536960]; CYB5R3 (BioGRID) [PMID 31536960]; CYC1 (BioGRID) [PMID 26344197]; DBN1 (IntAct/BioGRID) [PMID 26496610]; DDB1 (BioGRID) [PMID 35831314]; DDOST (BioGRID) [PMID 35271311]; DHX9 (IntAct) [PMID 24502978]; DLD (IntAct/BioGRID) [PMID 29128334]; DLST (IntAct/BioGRID) [PMID 29128334]; DNAJA3 (BioGRID) [PMID 26344197]; DNAJC7 (BioGRID) [PMID 35831314]; DNASE1L3 (IntAct) [PMID 24502978]; DNHD1 (IntAct) [PMID 24502978]; DPYSL2 (BioGRID) [PMID 35831314]; DUT (BioGRID) [PMID 26344197].
RAB1A interacts with DUX4 (BioGRID) [PMID 26816005]; EEF1A1 (BioGRID) [PMID 35831314]; EEF1A2 (IntAct/BioGRID) [PMID 28514442, 33961781]; EEF1G (IntAct) [PMID 24502978]; EEF2 (BioGRID) [PMID 35831314]; EGFL8 (BioGRID) [PMID 33961781]; EGFR (BioGRID) [PMID 28065597]; EIF4E (BioGRID) [PMID 35831314]; EIF4G1 (BioGRID) [PMID 35831314]; EIF5A (IntAct) [PMID 24502978]; ELAVL1 (BioGRID) [PMID 19322201]; ENO2 (BioGRID) [PMID 22863883]; ERGIC1 (BioGRID) [PMID 34079125]; ESR2 (BioGRID) [PMID 29509190]; ETFA (BioGRID) [PMID 26344197]; EWSR1 (IntAct) [PMID 24502978]; EZH2 (BioGRID) [PMID 36517590]; FANCD2 (BioGRID) [PMID 31180492]; FASN (BioGRID) [PMID 35831314]; FGFR1 (BioGRID) [PMID 18022941]; FHIP2A (IntAct) [PMID 34882091]; FKBP5 (BioGRID) [PMID 35831314]; FLCN (BioGRID) [PMID 28656962]; FLNA (BioGRID) [PMID 35831314]; FLNB (BioGRID) [PMID 35831314].
RAB1A interacts with FOXA1 (BioGRID) [PMID 27926873]; FSCN1 (IntAct/BioGRID/HPRD) [PMID 16169070]; FUBP1 (BioGRID) [PMID 26344197]; G3BP1 (BioGRID) [PMID 26777405]; G6PD (BioGRID) [PMID 35831314]; GABARAPL1 (IntAct) [PMID 20562859]; GALNT2 (BioGRID) [PMID 35271311]; GARS1 (BioGRID) [PMID 35831314]; GART (BioGRID) [PMID 35831314]; GDI1 (IntAct/BioGRID) [PMID 19942850, 22939629, 26344197, 26496610, 28514442, 33961781 and 2 more]; GDI2 (IntAct/DIP/BioGRID) [PMID 20176951, 22939629, 26344197, 28514442, 33961781, 35271311]; GFRA1 (BioGRID) [PMID 35831314]; GJD3 (BioGRID) [PMID 34079125]; GMPS (BioGRID) [PMID 22863883]; GNG5 (BioGRID) [PMID 31536960]; GOLGA2 (IntAct/BioGRID/HPRD) [PMID 11285137, 11718716, 11739401, 12788069, 22228731, 35271311]; GOLGA5 (BioGRID/HPRD) [PMID 12538640, 12656988, 16902405, 35271311]; GOLGB1 (IntAct) [PMID 22228731]; GORASP1 (HPRD) [PMID 11285137]; GORASP2 (BioGRID/HPRD) [PMID 11739401, 35271311]; GSTM3 (BioGRID) [PMID 35831314]; GTSE1 (IntAct/BioGRID) [PMID 26496610]; H2AZ2 (IntAct) [PMID 24502978]; H4C1 (IntAct) [PMID 24502978]; H4C11 (IntAct) [PMID 24502978].
RAB1A interacts with H4C12 (IntAct) [PMID 24502978]; H4C13 (IntAct) [PMID 24502978]; H4C14 (IntAct) [PMID 24502978]; H4C15 (IntAct) [PMID 24502978]; H4C16 (IntAct) [PMID 24502978]; H4C2 (IntAct) [PMID 24502978]; H4C3 (IntAct) [PMID 24502978]; H4C4 (IntAct) [PMID 24502978]; H4C5 (IntAct) [PMID 24502978]; H4C6 (IntAct) [PMID 24502978]; H4C8 (IntAct) [PMID 24502978]; H4C9 (IntAct) [PMID 24502978]; HADHA (BioGRID) [PMID 31536960]; HADHB (BioGRID) [PMID 31536960]; HARS1 (BioGRID) [PMID 35831314]; HEXIM1 (BioGRID) [PMID 29845934]; HEY1 (BioGRID) [PMID 27129302]; HIVEP1 (IntAct/BioGRID/HPRD) [PMID 16169070]; HMGCL (BioGRID) [PMID 31536960]; HNRNPA1 (BioGRID) [PMID 26344197]; HNRNPA1L2 (BioGRID) [PMID 22939629]; HNRNPA3 (IntAct/BioGRID) [PMID 22939629, 24502978]; HNRNPCL2 (IntAct) [PMID 24502978]; HNRNPH1 (IntAct/BioGRID) [PMID 24502978, 35831314]; HNRNPM (BioGRID) [PMID 35831314].
RAB1A interacts with HNRNPU (IntAct) [PMID 24502978]; HNRNPUL1 (BioGRID) [PMID 35831314]; HRAS (IntAct/BioGRID) [PMID 30194290, 30639242]; HSD17B12 (BioGRID) [PMID 26344197]; HSD3B7 (BioGRID) [PMID 34079125]; HSPA5 (BioGRID) [PMID 35831314]; HSPA8 (BioGRID) [PMID 32687490, 35831314]; HSPA9 (BioGRID) [PMID 31536960]; HSPD1 (BioGRID) [PMID 35831314]; IARS1 (BioGRID) [PMID 35831314]; ICE2 (BioGRID) [PMID 26186194]; IGLL5 (BioGRID) [PMID 26186194, 28514442, 33961781]; ILF3 (BioGRID) [PMID 35831314]; ILVBL (BioGRID) [PMID 26344197]; IPO9 (BioGRID) [PMID 26344197]; IQANK1 (IntAct) [PMID 24502978]; IQCB1 (IntAct/BioGRID) [PMID 21565611]; ITLN2 (BioGRID) [PMID 33961781]; JUN (IntAct) [PMID 25609649]; KCNK3 (IntAct) [PMID 36012204]; KCNN4 (BioGRID) [PMID 24632741]; KDSR (BioGRID) [PMID 26344197]; KHDRBS1 (BioGRID) [PMID 35831314]; KIAA1549 (BioGRID) [PMID 27684187]; KIF14 (BioGRID) [PMID 31586073].
RAB1A interacts with KIF23 (BioGRID) [PMID 31586073]; KLF16 (IntAct/BioGRID) [PMID 35140242]; KRAS (IntAct/BioGRID) [PMID 30194290, 34079125]; KRT18 (BioGRID) [PMID 35831314]; LAMP1 (IntAct/BioGRID) [PMID 29568061, 34079125]; LAMP2 (BioGRID) [PMID 34079125]; LAMP3 (BioGRID) [PMID 34079125]; LAMTOR1 (BioGRID) [PMID 34079125]; LARS1 (BioGRID) [PMID 35831314]; LDHA (BioGRID) [PMID 26344197]; LDHAL6B (BioGRID) [PMID 26344197]; LDHB (BioGRID) [PMID 26344197]; LDHC (BioGRID) [PMID 26344197]; LIMA1 (IntAct/BioGRID) [PMID 26496610]; LMAN2 (BioGRID) [PMID 35271311]; LMBR1L (BioGRID) [PMID 31073040]; LMNA (BioGRID) [PMID 35831314]; LRPPRC (IntAct/BioGRID) [PMID 24502978, 26344197]; LRRK2 (IntAct) [PMID 26824392, 31046837]; MACROH2A1 (IntAct) [PMID 24502978]; MAP1LC3B (BioGRID) [PMID 33545068]; MAP4 (BioGRID) [PMID 35831314]; MAPRE3 (IntAct/HPRD) [PMID 16169070]; MAPT (IntAct) [PMID 35063084]; MARCKS (BioGRID) [PMID 34079125, 35831314].
RAB1A interacts with MAX (BIND) [PMID 12808131]; MGST1 (BioGRID) [PMID 31536960]; MICAL1 (BioGRID) [PMID 12788069]; MICALL1 (HPRD) [PMID 12788069]; MIF (BioGRID) [PMID 35271311]; MSN (BioGRID) [PMID 35831314]; MTAP (BioGRID) [PMID 22863883]; MTCH1 (BioGRID) [PMID 32877691]; MTCH2 (BioGRID) [PMID 26344197]; MTOR (IntAct/BioGRID) [PMID 25446900]; MTPN (BioGRID) [PMID 22863883]; MYC (BIND/BioGRID) [PMID 12808131, 36424410]; NAP1L1 (IntAct) [PMID 24502978]; NCAPD3 (IntAct) [PMID 29028794]; NDUFA3 (BioGRID) [PMID 31536960]; NDUFB8 (BioGRID) [PMID 26344197]; NDUFB9 (BioGRID) [PMID 26344197]; NDUFS8 (BioGRID) [PMID 26344197]; NLGN1 (IntAct) [PMID 24502978]; NOLC1 (IntAct) [PMID 24502978]; NPC1 (BioGRID) [PMID 33144569]; NPM1 (IntAct/BioGRID) [PMID 24502978, 35831314]; NR2C2 (BioGRID) [PMID 30463901]; NRAS (IntAct/BioGRID) [PMID 30194290]; NRSN1 (BioGRID) [PMID 33961781].
RAB1A interacts with NSF (BioGRID) [PMID 35271311]; NSUN2 (BioGRID) [PMID 35831314]; NSUN5P2 (IntAct) [PMID 24502978]; NUDCD2 (BioGRID) [PMID 32665550]; NUP205 (IntAct) [PMID 24502978]; OCIAD2 (BioGRID) [PMID 31536960]; OCRL (IntAct/BioGRID/HPRD) [PMID 16902405, 25107275, 32203420]; OGDH (BioGRID) [PMID 31536960]; PARK7 (IntAct/BioGRID) [PMID 29128334]; PCBP1 (BioGRID) [PMID 35831314]; PCYT2 (BioGRID) [PMID 22863883]; PDHA1 (IntAct/BioGRID) [PMID 29128334]; PDIA3 (BioGRID) [PMID 22863883]; PDLIM5 (BioGRID) [PMID 35831314]; PDPN (HPRD) [PMID 16169070]; PEPD (BioGRID) [PMID 35831314]; PER2 (BioGRID) [PMID 35122331]; PHB1 (BioGRID) [PMID 26344197]; PHB2 (BioGRID) [PMID 31536960]; PHPT1 (BioGRID) [PMID 26344197]; PLEKHA4 (BioGRID) [PMID 31091453]; PLIN3 (BioGRID) [PMID 26344197]; PLK1 (BioGRID) [PMID 15678101]; PNP (BioGRID) [PMID 22863883]; PPA2 (BioGRID) [PMID 35831314].
RAB1A interacts with PPIE (BioGRID) [PMID 27684187]; PPM1H (IntAct) [PMID 31663853]; PPP1CB (BioGRID) [PMID 35831314]; PPP2R1A (BioGRID) [PMID 35831314]; PPT1 (BioGRID) [PMID 26217791]; PRAF2 (BioGRID) [PMID 35271311]; PRC1 (BioGRID) [PMID 31586073]; PRDX3 (BioGRID) [PMID 35831314]; PRKDC (IntAct) [PMID 24502978]; PRRC1 (BioGRID) [PMID 26344197]; PRRC2C (BioGRID) [PMID 35831314]; PSMD11 (BioGRID) [PMID 35831314]; PSMD12 (BioGRID) [PMID 35831314]; PSMD13 (BioGRID) [PMID 35831314]; PSMD14 (BioGRID) [PMID 35831314]; PSMD7 (IntAct/HPRD) [PMID 16169070]; PSME1 (BioGRID) [PMID 35831314]; PTBP1 (BioGRID) [PMID 22939629]; PTBP3 (IntAct) [PMID 22575643]; PTPN11 (BioGRID) [PMID 35831314]; PWP2 (IntAct) [PMID 24502978]; PXMP2 (BioGRID) [PMID 34079125]; QARS1 (BioGRID) [PMID 35831314]; RAB11A (IntAct/BioGRID) [PMID 22939626, 22939629, 26344197, 34079125, 37232246]; RAB11B (BioGRID) [PMID 22939629, 26344197, 35271311].
RAB1A interacts with RAB13 (IntAct) [PMID 22939626]; RAB14 (BioGRID/HPRD) [PMID 16902405, 35271311]; RAB18 (IntAct) [PMID 22939626]; RAB1B (IntAct/BioGRID) [PMID 26186194, 26344197, 28514442, 30323948, 33961781, 35271311 and 1 more]; RAB20 (IntAct) [PMID 22939626]; RAB21 (BioGRID) [PMID 35271311]; RAB25 (BioGRID) [PMID 37232246]; RAB2A (BioGRID) [PMID 26344197, 34079125, 35271311]; RAB2B (IntAct/BioGRID) [PMID 28514442]; RAB30 (IntAct) [PMID 22939626]; RAB31 (BioGRID) [PMID 22939629]; RAB35 (BioGRID) [PMID 34079125]; RAB38 (IntAct) [PMID 22939626]; RAB39A (IntAct) [PMID 22939626]; RAB3B (BioGRID) [PMID 34079125]; RAB4A (IntAct/BioGRID) [PMID 22939626, 34079125]; RAB5A (BioGRID/HPRD) [PMID 16902405, 26344197]; RAB5B (BioGRID) [PMID 26344197]; RAB5C (BioGRID) [PMID 26344197, 34079125]; RAB6A (BioGRID/HPRD) [PMID 16902405, 26344197]; RAB6B (BioGRID) [PMID 26344197]; RAB7A (BioGRID) [PMID 22939629, 26344197, 31536960]; RAB8A (IntAct/BioGRID/HPRD) [PMID 16902405, 22228731, 26824392, 28514442, 33961781]; RAB9A (BioGRID) [PMID 34079125]; RABAC1 (IntAct/BioGRID/HPRD) [PMID 9341137, 16189514, 35271311].
RAB1A interacts with RABEP1 (BioGRID) [PMID 11718716]; RABGGTA (IntAct/BioGRID/HPRD) [PMID 7991565, 28514442, 33961781]; RABGGTB (HPRD) [PMID 7991565]; RABIF (IntAct/BioGRID) [PMID 12788069, 32296183, 33961781]; RAC1 (BioGRID) [PMID 31871319]; RAC2 (BioGRID) [PMID 31871319]; RAC3 (BioGRID) [PMID 31871319]; RAF1 (BioGRID) [PMID 36244648]; RALY (IntAct) [PMID 24502978]; RALYL (IntAct) [PMID 24502978]; RANBP1 (BioGRID) [PMID 26344197]; RAP1A (BioGRID) [PMID 22939629]; RAP2C (BioGRID) [PMID 26344197]; RARA (BioGRID) [PMID 35831314]; RARS1 (BioGRID) [PMID 35831314]; RBM39 (BioGRID) [PMID 28302793]; RBSN (IntAct) [PMID 22939626]; RDH13 (BioGRID) [PMID 26344197]; RECQL4 (BioGRID) [PMID 29229926]; RER1 (BioGRID) [PMID 26344197]; RFK (IntAct/BioGRID/HPRD) [PMID 16169070]; RHOA (BioGRID) [PMID 31871319]; RHOB (BioGRID) [PMID 31871319]; RHOBTB2 (BioGRID) [PMID 31871319]; RHOC (BioGRID) [PMID 31871319].
RAB1A interacts with RHOD (BioGRID) [PMID 31871319]; RHOF (BioGRID) [PMID 31871319]; RHOG (BioGRID) [PMID 31871319]; RHOH (BioGRID) [PMID 31871319]; RHOJ (BioGRID) [PMID 31871319]; RHOQ (BioGRID) [PMID 31871319]; RHOU (BioGRID) [PMID 31871319]; RIC1 (IntAct) [PMID 24502978]; RICTOR (IntAct) [PMID 25446900]; RIN3 (IntAct/BioGRID) [PMID 32552912]; RND2 (BioGRID) [PMID 31871319]; RNF115 (BioGRID) [PMID 33961781, 35343654]; RNF4 (BioGRID) [PMID 29180619]; RPA1 (BioGRID) [PMID 24332808]; RPA2 (BioGRID) [PMID 24332808]; RPA3 (BioGRID) [PMID 24332808]; RPN1 (BioGRID) [PMID 26344197]; RPN2 (BioGRID) [PMID 26344197]; RPS27A (IntAct) [PMID 24502978]; RPTOR (IntAct/BioGRID) [PMID 25446900]; RRBP1 (BioGRID) [PMID 35831314]; RTN4 (BioGRID) [PMID 35271311]; RUSC2 (IntAct/BioGRID) [PMID 15796781]; RYBP (IntAct) [PMID 34316702]; S100A2 (BioGRID) [PMID 35831314].
RAB1A interacts with SART3 (BioGRID) [PMID 24984263]; SCAMP1 (BioGRID) [PMID 35271311]; SCAMP3 (BioGRID) [PMID 35271311]; SCCPDH (BioGRID) [PMID 31536960]; SCFD1 (BioGRID) [PMID 35271311]; SF3B2 (BioGRID) [PMID 35831314]; SF3B3 (IntAct) [PMID 24502978]; SFXN1 (BioGRID) [PMID 31536960]; SHTN1 (BioGRID) [PMID 35831314]; SKOR1 (IntAct) [PMID 24502978]; SLC16A11 (IntAct) [PMID 28666119]; SLC16A8 (IntAct/BioGRID/HPRD) [PMID 16169070]; SLC25A20 (BioGRID) [PMID 31536960]; SLC25A3 (BioGRID) [PMID 26344197]; SLC25A5 (IntAct) [PMID 24502978]; SLC30A5 (BioGRID) [PMID 35271311]; SLC30A6 (BioGRID) [PMID 35271311]; SLC35E1 (BioGRID) [PMID 35271311]; SLC6A15 (BioGRID) [PMID 35271311]; SNAP25 (IntAct) [PMID 30610939]; SOCS2 (BioGRID) [PMID 28883622]; SOCS6 (BioGRID) [PMID 28883622]; SOX2 (BioGRID) [PMID 34732716]; SPRTN (BioGRID) [PMID 33567341]; SQSTM1 (BioGRID) [PMID 33545068].
RAB1A interacts with SSRP1 (BioGRID) [PMID 26344197]; SSUH2 (BioGRID) [PMID 33961781]; STMN1 (BioGRID) [PMID 26344197]; STOML2 (BioGRID) [PMID 26344197]; STUB1 (BioGRID) [PMID 36108743]; STX12 (BioGRID) [PMID 26344197, 35271311]; STX7 (BioGRID) [PMID 26344197, 34079125]; SYNCRIP (BioGRID) [PMID 35831314]; SYT5 (IntAct/HPRD) [PMID 16169070]; TAF1 (BIND) [PMID 12808131]; TBC1D17 (IntAct/BioGRID/HPRD) [PMID 16169070]; TCTN2 (IntAct/BioGRID) [PMID 26638075]; TCTN3 (IntAct/BioGRID) [PMID 26638075]; TECR (BioGRID) [PMID 26344197]; TFCP2 (BioGRID) [PMID 31501420]; TGOLN2 (IntAct/BioGRID) [PMID 29568061]; TLR4 (BioGRID) [PMID 35343654]; TLR9 (BioGRID) [PMID 35343654]; TM9SF2 (BioGRID) [PMID 35271311]; TM9SF4 (BioGRID) [PMID 26344197, 35271311]; TMCO1 (BioGRID) [PMID 26344197]; TMED10 (BioGRID) [PMID 35271311]; TMED2 (BioGRID) [PMID 26344197, 35271311]; TMED4 (BioGRID) [PMID 35271311]; TMED7 (BioGRID) [PMID 35271311].
RAB1A interacts with TMF1 (IntAct) [PMID 24502978]; TMPRSS11B (BioGRID) [PMID 34709727]; TOMM20 (BioGRID) [PMID 35271311]; TOMM40 (BioGRID) [PMID 35271311]; TOMM5 (BioGRID) [PMID 35271311]; TOMM70 (BioGRID) [PMID 26344197]; TPR (BioGRID) [PMID 35831314]; TRIM28 (BioGRID) [PMID 29955894]; TRIM37 (BioGRID) [PMID 33194618]; TRIM6 (BioGRID) [PMID 31992359]; TRIM67 (BioGRID) [PMID 36215168]; TUBB4B (BioGRID) [PMID 22863883]; TUFM (BioGRID) [PMID 35831314]; TXN (BioGRID) [PMID 26344197, 35831314]; TXNDC12 (BioGRID) [PMID 31536960]; TXNDC5 (BioGRID) [PMID 35831314]; UBE2K (BioGRID) [PMID 26344197]; UBE3A (BioGRID) [PMID 29426014]; UBL4A (BioGRID) [PMID 23246001]; ULK1 (IntAct/BioGRID) [PMID 23716696, 27334615]; UNK (BioGRID) [PMID 25737280]; UQCRC2 (BioGRID) [PMID 26344197, 31536960]; UQCRQ (BioGRID) [PMID 26344197]; USO1 (IntAct/BioGRID/HPRD) [PMID 10903204, 22228731]; USP2 (BioGRID) [PMID 33074477].
RAB1A interacts with VAMP3 (BioGRID) [PMID 35271311]; VAPA (BioGRID) [PMID 26344197]; VARS1 (BioGRID) [PMID 35831314]; VAT1 (BioGRID) [PMID 35831314]; VDAC1 (BioGRID) [PMID 35271311]; VDAC2 (BioGRID) [PMID 26344197, 35271311]; VDAC3 (BioGRID) [PMID 35271311]; VIRMA (BioGRID) [PMID 29507755]; VPS13C (IntAct/BioGRID) [PMID 28514442, 33961781]; WDR5 (BioGRID) [PMID 33022573, 35831314]; YAP1 (BioGRID) [PMID 31501420]; YIF1B (BioGRID) [PMID 35271311]; YIPF5 (BioGRID) [PMID 35271311]; YWHAQ (BioGRID) [PMID 33961781]; ZDHHC5 (IntAct) [PMID 31402609]; ZNF593 (IntAct/HPRD) [PMID 16169070]; ZRANB1 (BioGRID) [PMID 35944360].